Organism: Homo sapiens
Source: Harmonizome dataset CTD Gene-Chemical Interactions
Set type: chemical
Association: gene-chemical associations by manual literature curation
Measurement: association by literature curation

Genes (19):
BCL2, BIRC2, BIRC5, CASP3, CASP7, CASP9, CD44, CXCR4, CYP1A2, ITGA4, ITGAL, ITGB1, PTGS1, PTGS2, RXRA, UGT1A10, UGT1A3, UGT1A9, UGT2B7

Set: Etodolac
A monocarboxylic acid that is acetic acid in which one of the methyl hydrogens is substituted by a 1,8-diethyl-1,3,4,9-tetrahydropyrano[3,4-b]indol-1-yl moiety. A preferential inhibitor of cyclo-oxygenase 2 and non-steroidal anti-inflammatory, it is used for the treatment of rheumatoid arthritis and osteoarthritis, and for the alleviation of postoperative pain. Administered as the racemate, only the (S)-enantiomer is active. (Chemical Entities of Biological Interest Ontology, CHEBI_4909)
Link: http://ctdbase.org/detail.go?type=chem&acc=D017308
